# sphingomyelin transfer activity

Organism: Rattus norvegicus
Source: Gene Ontology annotations
Aspect: molecular function
Evidence codes: IEA electronic annotation; ISO sequence orthology; ISS sequence or structural similarity

Removes a sphingomyelin from the outer leaflet of a donor membrane, transports it through the aqueous phase while protected in a hydrophobic pocket, and brings it to the outer leaflet of an acceptor membrane.

Genes annotated directly (3):
- Pitpnb (phosphatidylinositol transfer protein, beta): enables, ISS
- Pltp (phospholipid transfer protein): enables, IEA; ISO
- Tmem63b (transmembrane protein 63B): enables, ISO

Identifier: GO:0140338
Synonyms: sphingomyelin carrier activity
Parent terms: is a phospholipid transfer activity; is a sphingolipid transfer activity
